Organism: Homo sapiens
Source: Harmonizome dataset GO Biological Process Annotations 2025
Set type: biological process
Association: gene-biological process associations from curated gene annotations
Measurement: association by literature curation

Genes (10):
- CITED2 (Cbp/p300 interacting transactivator with ED-rich tail 2)
- DAND5 (DAN domain BMP antagonist family member 5)
- FOXH1 (forkhead box H1)
- MESP1 (mesoderm posterior bHLH transcription factor 1)
- NCLN (nicalin)
- NODAL (nodal growth differentiation factor)
- NOMO3 (NODAL modulator 3)
- SHH (sonic hedgehog signaling molecule)
- SMAD2 (SMAD family member 2)
- SMOX (spermine oxidase)

Gene set: lateral mesoderm development
The process whose specific outcome is the progression of the lateral mesoderm over time, from its formation to the mature structure. (Gene Ontology, GO_0048368)
Link: http://amigo.geneontology.org/amigo/term/GO:0048368
